negative regulation of respiratory burst involved in inflammatory response
Rattus norvegicus, Gene Ontology annotations

Any process that decreases the rate, frequency or extent of a phase of elevated metabolic activity, during which oxygen consumption increases made as a defense response ; this leads to the production, by an NADH dependent system, of hydrogen peroxide (H2O2), superoxide anions and hydroxyl radicals.

Identifier: GO:0060266
Parent terms: is a negative regulation of immune effector process; is a negative regulation of innate immune response; is a negative regulation of inflammatory response; is a negative regulation of multicellular organismal process; is a regulation of respiratory burst involved in inflammatory response; is a negative regulation of respiratory burst; is a regulation of cell development
Regulates: negatively regulates respiratory burst involved in inflammatory response
Aspect: biological process
Evidence codes: ISO sequence orthology; ISS sequence or structural similarity

Genes annotated directly (5):
- Dusp10 (dual specificity phosphatase 10): acts upstream of or within, ISO
- Grn (granulin precursor): involved in, ISS; ISO
- Ins2 (insulin 2): involved in, ISO
- Rps19 (ribosomal protein S19): involved in, ISO
- Slamf8 (SLAM family member 8): acts upstream of or within, ISO
